Organism: Mus musculus
Source: Mouse Genome Informatics, Mammalian Phenotype annotations of single-gene genotypes

Genes whose perturbation gives this phenotype (1):
- Gpr37l1 (G protein-coupled receptor 37-like 1): Gpr37l1<tm1.2Gtva>/Gpr37l1<tm1.2Gtva> PMID:24062445

Phenotype: abnormal Bergmann glial cell differentiation
abnormal formation of the astrocyte-type glia cells associated with Purkinje cells in the cerebellum
Identifier: MP:0010388
Parent terms: is a abnormal cell differentiation; is a abnormal Bergmann glial cell physiology
